Organism: Mus musculus
Source: Mouse Genome Informatics, Mammalian Phenotype annotations of single-gene genotypes (part 5 of 5)

Genes whose perturbation gives this phenotype, continued:
- Coprs: Coprs<tm1Efab>/Coprs<+> PMID:25681392
- Igfn1: Igfn1<em1(IMPC)J>/Igfn1<em1(IMPC)J> PMID:37572089
- Pmm2: Pmm2<tm1.1Cknr>/Pmm2<tm1.1Cknr> PMID:22157680
- Mybl2: Mybl2<tm1.1Jof>/Mybl2<tm1.1Jof> PMID:16283626
- Crnde: Crnde<tm1Vlcg>/Crnde<tm1Vlcg> PMID:24381249
- Sod3: Sod3<tm1Dgh>/Sod3<tm1Dgh> PMID:18787098
- Gata1: Gata1<tm1Phi>/Gata1<tm1Phi> PMID:12954777; Gata1<tm1Phi>/Y PMID:12954777
- Raly (hnRNP-associated with lethal yellow): Raly<Gt(RST374)Byg>/Raly<Gt(RST374)Byg> PMID:19168544
- Brca1: Brca1<tm1Arge>/Brca1<+> PMID:9171368; Brca1<tm1Bhk>/Brca1<+> PMID:8563759; Brca1<tm1Mak>/Brca1<+> PMID:8674108; 4 more
- Tlr2: Tlr2<tm1Dgen>/Tlr2<tm1Dgen>
- Smarca4: Smarca4<tm1.1Axvi>/Smarca4<tm1.1Axvi> PMID:24752179; Smarca4<tm1.1Grc>/Smarca4<tm1.1Grc>
- Nsmce2: Nsmce2<tm1.1Ofc>/Nsmce2<tm1.1Ofc> PMID:26443207
- Suds3: Suds3<tm1.1Rdp>/Suds3<+> PMID:16767157
- Slc48a1: Slc48a1<Gt(U3Betageo)1Ruiz>/Slc48a1<Gt(U3Betageo)1Ruiz> PMID:12904583
- Foxd3os: Foxd3os<em1Shx>/Foxd3os<em1Shx> PMID:29420831
- Scn1a: Scn1a<tm1Kea>/Scn1a<+> PMID:24152123
- Styk1: Styk1<tm1e(KOMP)Wtsi>/Styk1<tm1e(KOMP)Wtsi> PMID:30758858
- Rlim: Rlim<Gt(AD0035)Wtsi>/Y; Rlim<tm1.2Inba>/Y PMID:20962847
- Bsx (brain specific homeobox): Bsx<tm2Tre>/Bsx<+> PMID:17550780
- Padi4: Padi4<tm1Ywan>/Padi4<tm1Ywan> PMID:20733033; Padi4<tm1.2Kmow>/Padi4<tm1.2Kmow> PMID:21779371
- Aph1c: Aph1c<tm1.1Bdes>/Aph1c<tm1.1Bdes> PMID:15665098; Aph1c<tm1Bdes>/Aph1c<tm1Bdes> PMID:15665098
- Wdr76: Wdr76<Gt(IST11346A1)Tigm>/Wdr76<Gt(IST11346A1)Tigm> PMID:30655611
- Pcdh8: Pcdh8<tm1Emdr>/Pcdh8<tm1Emdr> PMID:10890978
- Siglecl2: Siglecl2<em1Osb>/Siglecl2<em1Osb> PMID:27357688
- Stab1: Stab1<tm1.1Cger>/Stab1<tm1.1Cger> PMID:21293057
- Fus: Fus<tm1c(EUCOMM)Wtsi>/Fus<tm1c(EUCOMM)Wtsi> PMID:26842965
- Rb1: Rb1<tm1Brn>/Rb1<tm1Brn> PMID:9671308; Rb1<tm2.1Dwg>/Rb1<tm2.1Dwg> PMID:20027616
- Kif3c: Kif3c<tm3Gsn>/Kif3c<tm3Gsn> PMID:11463814; Kif3c<tm1Gsn>/Kif3c<tm1Gsn> PMID:11463814; Kif3c<tm2Gsn>/Kif3c<tm2Gsn> PMID:11463814
- Tk1: Tk1<tm1Vnd>/Tk1<+> PMID:12559842
- Wasl: Wasl<tm1Cgn>/Wasl<tm1Cgn> PMID:11559594
- Bmp7: Bmp7<tm2Rob>/Bmp7<tm5(Bmp7/Bmp6)Rob> PMID:16154126; Bmp7<tm3(Bmp7)Rob>/Bmp7<tm2Rob> PMID:16154126; Bmp7<tm1.1Dgra>/Bmp7<tm1.1Dgra> PMID:19247966
- Lmbr1: Lmbr1<tm1Dgen>/Lmbr1<tm1Dgen>
- Gpr62: Gpr62<em1Fjw>/Gpr62<em1Fjw> PMID:28912303
- Zdhhc24 (zinc finger, DHHC domain containing 24): Zdhhc24<Gt(OST190401)Lex>/Zdhhc24<Gt(OST190401)Lex>
- Ezh1: Ezh1<tm1Jnw>/Ezh1<tm1Jnw> PMID:21317239
- Prdm16: Prdm16<tm1.1Brsp>/Prdm16<tm1.1Brsp> PMID:24439384
- Mirc6: Mirc6<tm1.1Mzhu>/Mirc6<tm1.1Mzhu> PMID:26487685
- Arhgef28: Arhgef28<tm1Ddsr>/Arhgef28<tm1Ddsr> PMID:22649559
- Chrna7: Chrna7<tm1.1Ehs>/Chrna7<tm1.1Ehs> PMID:24879866
- Tjp3: Tjp3<tm1Mada>/Tjp3<tm1Mada> PMID:17000770; Tjp3<tm1Whun>/Tjp3<tm1Whun> PMID:18172007
- Il1rl2: Il1rl2<tm1Hblu>/Il1rl2<tm1Hblu> PMID:17908936
- Ythdf2: Ythdf2<tm1.1Doca>/Ythdf2<tm1.1Doca> PMID:28867294
- Lats2: Lats2<tm1.1Jfm>/Lats2<tm1.1Jfm>; Lats2<tm1.1Dupa>/Lats2<tm1.1Dupa> PMID:26109051
- Map3k9: Map3k9<tm1Lex>/Map3k9<tm1Lex> PMID:18414056
- Adgra3: Adgra3<tm1Rafi>/Adgra3<tm1Rafi> PMID:17882221
- Cyld: Cyld<tm1Gmos>/Cyld<tm1Gmos> PMID:19412431
- Pinlyp: Pinlyp<em1Osb>/Pinlyp<em1Osb> PMID:27357688
- Hsd17b4: Hsd17b4<tm2Baes>/Hsd17b4<tm2Baes> PMID:23777740
- Hmcn2: Hmcn2<em1Jhm>/Hmcn2<em1Jhm> PMID:32035013; Hmcn2<em3Jhm>/Hmcn2<em3Jhm> PMID:32035013
- Hoxa2: Hoxa2<tm1.1Fmr>/Hoxa2<tm1.1Fmr> PMID:11857791; Hoxa2<tm1Fmr>/Hoxa2<+> PMID:12412013
- Bmpr1b: Bmpr1b<Tg(ACTB-FLP)4917Dym>/Bmpr1b<+> PMID:10631181
- Cfp: Cfp<tm1.1Song>/Y PMID:17916747
- Lrrtm3: Lrrtm3<tm1Msa>/Lrrtm3<tm1Msa> PMID:22710909
- B4galt6: B4galt6<Gt(OST126901)Lex>/B4galt6<Gt(OST126901)Lex>
- Osr1: Osr1<tm1(EGFP/cre/ERT2)Amc>/Osr1<+> PMID:18835385; Osr1<tm2.2Jian>/Osr1<tm2.2Jian> PMID:21462293
- Cdh15: Cdh15<tm1Hha>/Cdh15<tm1Hha> PMID:12052883
- Dach2: Dach2<tm1Mrd>/Y PMID:16470613; Dach2<tm1.1Mrd>/Y PMID:16470613
- Tac2: Tac2<tm1Lex>/Tac2<tm1Lex>; Tac2<tm1.1(cre)Hze>/Tac2<+>
- Ccn2 (cellular communication network factor 2): Ccn2<tm1Mae>/Ccn2<tm2Mae> PMID:20877562; Ccn2<tm1.1Vlcg>/Ccn2<tm1.1Vlcg> PMID:23918385; Ccn2<tm1.1(folA/cre)Hze>/Ccn2<+> PMID:26727548
- Acot6: Acot6<tm1a(KOMP)Wtsi>/Acot6<tm1a(KOMP)Wtsi> PMID:24652767
- Ephx3: Ephx3<tm1.2Dcz>/Ephx3<tm1.2Dcz> PMID:28384353
- Sox15: Sox15<tm1Yam>/Sox15<tm1Yam> PMID:15863505
- Gata3un: Gata3un<em1Shx>/Gata3un<em1Shx> PMID:29420831
- Mnat1: Mnat1<tm2Tpm>/Mnat1<tm2Tpm> PMID:12376559
- Xirp2: Xirp2<tm1.1Itl>/Xirp2<tm1.1Itl> PMID:20093629
- Acp6: Acp6<Gt(OST365230)Lex>/Acp6<Gt(OST365230)Lex>
- Trnau1ap: Trnau1ap<tm1.1Usch>/Trnau1ap<tm1.1Usch> PMID:26043259
- Sirt2: Sirt2<tm1.1Auw>/Sirt2<tm1.1Auw> PMID:21949390; Sirt2<tm1a(EUCOMM)Wtsi>/Sirt2<tm1a(EUCOMM)Wtsi> PMID:24652767
- Mapt: Mapt<tm1(EGFP)Klt>/Mapt<tm1(EGFP)Klt> PMID:11135642; Mapt<tm1(Mecp2)Jae>/Mapt<+> PMID:15069197; Mapt<tm3(cre/PGR)Aha>/Mapt<tm3(cre/PGR)Aha> PMID:18382274
- Pdcd6: Pdcd6<tm1Hua>/Pdcd6<tm1Hua> PMID:12024023
- Ogg1: Ogg1<tm1Tld>/Ogg1<tm1Tld> PMID:10557315
- Myc: Myc<tm2Fwa>/Myc<tm2Fwa> PMID:11163229; Myc<tm1.1Dmlo>/Myc<tm1.1Dmlo> PMID:11466615; Myc<tm2Dmlo>/Myc<tm2Dmlo> PMID:11466615; 3 more
- Dnaaf6rt: Dnaaf6rt<tm1.1Hmd>/Dnaaf6rt<tm1.1Hmd> PMID:24421334
- Crebbp: Crebbp<tm1Ltz>/Crebbp<tm1Ltz> PMID:15452871; Crebbp<tm1Jvd>/Crebbp<tm1Jvd> PMID:14998493
- Tcf3 (transcription factor 3): Tcf3<tm5Zhu>/Tcf3<tm5Zhu> PMID:11937548; Tcf3<tm5.1Cmu>/Tcf3<tm5.1Cmu> PMID:22354994
- Il6st: Il6st<tm4Thir>/Il6st<tm4Thir> PMID:10661409
- Lrrn4cl: Lrrn4cl<em1(IMPC)Wtsi>/Lrrn4cl<em1(IMPC)Wtsi> PMID:33758365
- Ccne1: Ccne1<tm1Pisc>/Ccne1<tm1Pisc> PMID:12941272
- Ccl2: Ccl2<tm1.2Tyos>/Ccl2<tm1.2Tyos>
- Cdk5: Cdk5<tm2Kul>/Cdk5<tm2Kul> PMID:15067135
- Ngf: Ngf<tm2.1Blhe>/Ngf<+> PMID:23091165
- Sh3gl2: Sh3gl2<tm1Pdc>/Sh3gl2<tm1Pdc> PMID:22099461
- Siva1: Siva1<tm1.1Att>/Siva1<tm1.1Att> PMID:25813352
- Hc: Hc<1>/Hc<1> PMID:4959665
- Itm2c: Itm2c<em1Nutt>/Itm2c<em1Nutt> PMID:30042348
- Gfap: Gfap<tm5Ito>/Gfap<tm5Ito> PMID:11918673
- Ppp2cb: Ppp2cb<tm1.1Nju>/Ppp2cb<tm1.1Nju> PMID:21998041
- Ripk3: Ripk3<m1Btlr>/Ripk3<m1Btlr>
- Sfrp5: Sfrp5<tm1Shwl>/Sfrp5<tm1Shwl> PMID:17133501
- Lrp5: Lrp5<tm1.1Vari>/Lrp5<tm1.1Vari> PMID:21924256
- Procr: Procr<tm1Fjc>/Procr<tm1Fjc> PMID:12353077
- Adamts9: Adamts9<tm1.1Apte>/Adamts9<tm1.1Apte> PMID:24753090
- Rhbdf1: Rhbdf1<tm1b(EUCOMM)Wtsi>/Rhbdf1<tm1b(EUCOMM)Wtsi> PMID:25918388; Rhbdf1<em1Mvw>/Rhbdf1<em1Mvw> PMID:32646486
- Efnb3: Efnb3<tm1.1Henk>/Efnb3<tm1.1Henk> PMID:11182083; Efnb3<tm1.2Henk>/Efnb3<tm1.2Henk> PMID:11182083
- Notch2: Notch2<tm1Bmc>/Notch2<tm1Bmc> PMID:15897231; Notch2<Gt(AG0498)Wtsi>/Notch2<+> PMID:18330927; Notch2<tm1.1(cre/ERT2)Sat>/Notch2<+> PMID:21991352
- Dnmt1: Dnmt1<tm3Jae>/Dnmt1<tm3Jae> PMID:8608936; Dnmt1<tm2Jrc>/Dnmt1<tm2Jrc> PMID:12397175
- Adamts14: Adamts14<Gt(511E11)Cmhd>/Adamts14<Gt(511E11)Cmhd> PMID:29649548
- Tnfsf13 (tumor necrosis factor (ligand) superfamily, member 13): Tnfsf13<tm1Ash>/Tnfsf13<tm1Ash> PMID:14729948
- Pax7: Pax7<tm1(cre)Mrc>/Pax7<tm1(cre)Mrc> PMID:15520281; Pax7<tm1(cre/Esr1*)Cklr>/Pax7<tm1(cre/Esr1*)Cklr> PMID:19332644
- Dynll1: Dynll1<tm1.1Jhh>/Dynll1<tm1.1Jhh> PMID:26832406
- Bag4 (BCL2-associated athanogene 4): Bag4<tm1Kpf>/Bag4<tm1Kpf> PMID:12944486
- Etv6: Etv6<tm2Sho>/Etv6<tm2Sho> PMID:15371326
- Cd247 (CD247 antigen): Cd247<tm2Lov>/Cd247<tm2Lov> PMID:22945921
- A3galt2: A3galt2<tm1.1Hjg>/A3galt2<tm1.1Hjg> PMID:17372206
- Slco1c1: Slco1c1<tm1Arte>/Slco1c1<tm1Arte> PMID:22294745
- Gt(MS-2.44)Pgr: Gt(MS-2.44)Pgr/Gt(MS-2.44)Pgr PMID:9626507
- Erc1: Erc1<tm1Sud>/Erc1<+>
- Arhgef4: Arhgef4<tm1Taki>/Arhgef4<tm1Taki> PMID:19893577
- Sprr3: Sprr3<tm1.1Ppy>/Sprr3<tm1.1Ppy> PMID:25278290
- Lgi2 (leucine-rich repeat LGI family, member 2): Lgi2<tm1.2Mejr>/Lgi2<tm1.2Mejr> PMID:36828548
- Myocd: Myocd<tm1(cre)Jomm>/Myocd<+> PMID:17940050
- Nf1: Nf1<tm1Tyj>/Nf1<tm2Tyj> PMID:10591652; Nf1<tm2.1Kest>/Nf1<tm2.1Kest> PMID:27482814; Nf1<tm1d(KOMP)Wtsi>/Nf1<tm2.1Kest> PMID:27482814
- Foxo1: Foxo1<tm1Mrc>/Foxo1<tm1Mrc> PMID:15489287
- Dapk3: Dapk3<Gt(YTA407)Byg>/Dapk3<+> PMID:25304685
- Cyp19a1: Cyp19a1<tm1.1Shah>/Cyp19a1<tm1.1Shah> PMID:19804754
- Sema4g (sema domain, immunoglobulin domain (Ig), transmembrane domain (TM) and short cytoplasmic domain, (semaphorin) 4G): Sema4g<tm1Kik>/Sema4g<tm1Kik> PMID:21122816
- Tmx1: Tmx1<tm1Lex>/Tmx1<tm1Lex>
- Lrp1b: Lrp1b<tm1Her>/Lrp1b<tm1Her> PMID:15082773
- Gabra6: Gabra6<tm2(cre)Wwis>/Gabra6<tm2(cre)Wwis> PMID:12820171
- Cbx1: Cbx1<Gt(U3Betageo)1Ruiz>/Cbx1<Gt(U3Betageo)1Ruiz> PMID:12904583
- Nr3c1: Nr3c1<tm3Ljm>/Nr3c1<tm3Ljm> PMID:12133953
- Bak1 (BCL2-antagonist/killer 1): Bak1<tm1Thsn>/Bak1<tm1Thsn> PMID:11163212
- Dynlt2b (dynein light chain Tctex-type 2B): Dynlt2b<em2Ktmr>/Dynlt2b<em2Ktmr> PMID:39827215
- Acvr1c: Acvr1c<tm1Cfi>/Acvr1c<tm1Cfi> PMID:15485907
- Crhr1: Crhr1<tm2Wrst>/Crhr1<tm2Wrst> PMID:12973355
- Jade3: Jade3<Gt(XT0269)Wtsi>/Y
- Spag5: Spag5<tm1Vdh>/Spag5<tm1Vdh> PMID:11884588
- Dkc1: Dkc1<tm1Bsl>/Dkc1<tm1Bsl> PMID:12400016; Dkc1<tm1Bsl>/Y PMID:12400016; Dkc1<tm2Bsl>/Dkc1<tm2Bsl> PMID:12400016; 3 more
- Rbp4: Rbp4<tm1Mma>/Rbp4<tm1Mma> PMID:16586441
- Kif1c: Kif1c<tm1Noh>/Kif1c<tm1Noh> PMID:11784862
- H1f4: H1f4<tm1Ais>/H1f4<tm1Ais> PMID:11689686
- Supv3l1: Supv3l1<tm2Jkl>/Supv3l1<tm2Jkl> PMID:19145458; Supv3l1<tm2.1Jkl>/Supv3l1<tm2.1Jkl> PMID:19145458
- Reep5: Reep5<Gt(OST296938)Lex>/Reep5<Gt(OST296938)Lex>
- Mtnr1b (melatonin receptor 1B): Mtnr1b<tm1Drw>/Mtnr1b<tm1Drw> PMID:12529409
- Pelo: Pelo<tm1Imad>/Pelo<tm2Imad> PMID:24835669
- Fes: Fes<tm1Pag>/Fes<tm1Pag> PMID:10523632
- Ppef2: Ppef2<tm1Nat>/Ppef2<tm1Nat> PMID:11713293
- Grk5: Grk5<tm2Rjl>/Grk5<+>
- Stat5a (signal transducer and activator of transcription 5A): Stat5a<tm1.1Wjl>/Stat5a<tm1.1Wjl> PMID:22520852
- Tcrg: Tcrg<tm1Ahay>/Tcrg<tm1Ahay> PMID:9497293
- Fjx1: Fjx1<tm1Awp>/Fjx1<tm1Awp> PMID:18028897
- Il23a: Il23a<tm1Lex>/Il23a<tm1Lex>
- Sh2d4a: Sh2d4a<tm1.1Pdk>/Sh2d4a<tm1.1Pdk> PMID:18641339
- Saysd1: Saysd1<em1Yogo>/Saysd1<em1Yogo> PMID:37419030
- Xcr1: Xcr1<tm1Dgen>/Xcr1<tm1Dgen>; Xcr1<tm1Ksho>/Xcr1<+> PMID:23670193
- Ephb6: Ephb6<tm1Tom>/Ephb6<tm1Tom> PMID:12379224; Ephb6<tm2Tom>/Ephb6<tm2Tom> PMID:12379224
- Cenpf: Cenpf<em1Bko>/Cenpf<em1Bko> PMID:30856164; Cenpf<em2Bko>/Cenpf<em2Bko> PMID:30856164; Cenpf<em3Bko>/Cenpf<em3Bko> PMID:30856164
- Mir208b (microRNA 208b): Mir208b<tm1.1Eno>/Mir208b<tm1.1Eno> PMID:19922871
- Ppl: Ppl<tm1Aho>/Ppl<tm1Aho> PMID:15226441
- Chchd2: Chchd2<tm1Noha>/Chchd2<tm1Noha> PMID:28589937
- Cdhr1: Cdhr1<tm1(cre)Kbal>/Cdhr1<+> PMID:19672243
- Nlrp3: Nlrp3<tm3Hhf>/Nlrp3<tm3Hhf>
- Ifna6: Ifna6<tm1Aki>/Ifna6<+> PMID:17723216
- Scg3: Scg3<m1Mhda>/Scg3<+>
- Flna: Flna<Gt(F015B06)Wrst>/Y
- Parp4 (poly (ADP-ribose) polymerase family, member 4): Parp4<tm1Leah>/Parp4<tm1Leah> PMID:15169895
- Hmgcr: Hmgcr<tm1Ishi>/Hmgcr<+> PMID:12920113; Hmgcr<tm2Ishi>/Hmgcr<tm2Ishi> PMID:22701022
- Tbx22 (T-box 22): Tbx22<tm1Sta>/Y PMID:19648291; Tbx22<tm1Sta>/Tbx22<tm1Sta> PMID:19648291
- Il10: Il10<tm1Roer>/Il10<tm1Roer> PMID:15534372; Il10<tm1Flv>/Il10<tm1Flv> PMID:17137799; Il10<tm1.1Karp>/Il10<tm1.1Karp> PMID:19620304; 2 more
- Evx1os (even skipped homeotic gene 1, opposite strand): Evx1os<em1Shx>/Evx1os<em1Shx> PMID:29420831
- Kiss1r: Kiss1r<tm1.1(cre)Uboe>/Kiss1r<+> PMID:21516099
- Bcam: Bcam<Gt(OST423981)Lex>/Bcam<Gt(OST423981)Lex>
- Opn4: Opn4<tm1.1Yau>/Opn4<tm1.1Yau>
- Ube2n: Ube2n<tm1Aki>/Ube2n<tm1Aki> PMID:16862162
- Frzb: Frzb<tm1Nat>/Frzb<tm1Nat>
- Pgam5: Pgam5<tm1c(EUCOMM)Wtsi>/Pgam5<tm1c(EUCOMM)Wtsi> PMID:26582950
- Fstl4: Fstl4<tm1Mno>/Fstl4<tm1Mno> PMID:18253481
- Stam2: Stam2<tm1Sug>/Stam2<tm1Sug> PMID:12446783; Stam2<Gt(pKC199)1Gaj>/Stam2<Gt(pKC199)1Gaj> PMID:22143071
- Trpa1: Trpa1<tm2Kykw>/Trpa1<tm2Kykw>
- Epor: Epor<tm1.3Jtp>/Epor<+> PMID:11158582
- Camta1: Camta1<tm1.2Eno>/Camta1<+> PMID:25049392
- Ssbp3 (single-stranded DNA binding protein 3): Ssbp3<Tg(SOD1)1Hssk>/Ssbp3<+> PMID:15857913; Ssbp3<Gt(RRB078)Byg>/Ssbp3<Gt(RRB078)Byg> PMID:16864769
- Nrg4: Nrg4<Gt(OST98495)Lex>/Nrg4<Gt(OST98495)Lex>
- Kdm8: Kdm8<tm1.1Tasu>/Kdm8<tm1.1Tasu> PMID:22241836
- Sox10: Sox10<tm5Weg>/Sox10<+> PMID:17699610; Sox10<tm1.1Sout>/Sox10<tm1.1Sout> PMID:23918385
- Lilrb4a: Lilrb4a<tm1Eol>/Lilrb4a<tm1Eol> PMID:10982834
- Cd83: Cd83<tm1Mak>/Cd83<tm1Mak> PMID:18701714
- Mtmr2 (myotubularin related protein 2): Mtmr2<tm1Dgen>/Mtmr2<tm1Dgen>
- Kcnc3 (potassium voltage gated channel, Shaw-related subfamily, member 3): Kcnc3<tm1Echa>/Kcnc3<tm1Echa> PMID:11517255
- Spag6: Spag6<em1(IMPC)J>/Spag6<em1(IMPC)J> PMID:35159146
- Mrfap1: Mrfap1<tm1Kto>/Mrfap1<tm1Kto> PMID:15367658
- Nat2: Nat2<tm1Esim>/Nat2<tm1Esim> PMID:12815365
- Btc: Btc<tm1Dcl>/Btc<tm1Dcl> PMID:12773386
- Ldb1 (LIM domain binding 1): Ldb1<tm1Lmgd>/Ldb1<+> PMID:15857913
- Bean1: Bean1<tm1Shkr>/Bean1<tm1Shkr>
- Pla2g15: Pla2g15<tm1Jash>/Pla2g15<tm1Jash> PMID:16880524
- Penk: Penk<tm2(cre)Hze>/Penk<+>
- Gtpbp1: Gtpbp1<tm1Ynim>/Gtpbp1<tm1Ynim> PMID:10938096
- Gpr22: Gpr22<tm1Jwad>/Gpr22<tm1Jwad> PMID:18539757
- S100a5: S100a5<tm1.1Mom>/S100a5<tm1.1Mom> PMID:25411495
- Ctnnb1: Ctnnb1<tm1Mmt>/Ctnnb1<tm1Mmt> PMID:10545105; Ctnnb1<tm1Mmt>/Ctnnb1<+> PMID:10545105
- Cblc: Cblc<tm1Pngr>/Cblc<tm1Pngr> PMID:14560016
- Egfl8: Egfl8<tm1Lex>/Egfl8<tm1Lex>
- Spata4 (spermatogenesis associated 4): Spata4<tm1.1Osb>/Spata4<tm1.1Osb> PMID:27357688
- Abl1: Abl1<m1>/Abl1<+> PMID:2554496; Abl1<tm1.1Goff>/Abl1<tm1.1Goff> PMID:20080568
- Arhgef25: Arhgef25<tm1.1Xya>/Arhgef25<tm1.1Xya> PMID:22449701
- Adamts5: Adamts5<tm1Eam>/Adamts5<+> PMID:15800624
- Hprt1: Hprt1<tm1(Ggt1-Agtr1)Cof>/Y PMID:15306694; Hprt1<tm1.1Pobe>/? PMID:15870264; Hprt1<tm1Isrd>/Y PMID:17056592; 98 more
- Hsf2: Hsf2<tm1Ijb>/Hsf2<tm1Ijb> PMID:12391166
- Lmbr1l: Lmbr1l<tm1Dgen>/Lmbr1l<tm1Dgen>
- Gna12: Gna12<tm1Citb>/Gna12<tm1Citb> PMID:12077299
- Pp2d1: Pp2d1<em1Zuk>/Pp2d1<em1Zuk> PMID:32814578
- Has2: Has2<tm1.1Nita>/Has2<tm1.1Nita> PMID:20823158
- n-TUtca2: n-TUtca2<tm1Mmt>/n-TUtca2<+> PMID:9159106
- Fcgr2b: Fcgr2b<tm1.1Jsv>/Fcgr2b<tm1.1Jsv> PMID:21724994
- Bub1: Bub1<tm1Tvd>/Bub1<+> PMID:19117986
- Kirrel2: Kirrel2<tm1Lex>/Kirrel2<tm1Lex>; Kirrel2<tm1.1Tbh>/Kirrel2<tm1.1Tbh> PMID:27430022
- Nlk: Nlk<tm1.1Ecan>/Nlk<tm1.1Ecan>
- Gabra1: Gabra1<tm3Geh>/Gabra1<tm3Geh> PMID:16832820; Gabra1<tm1Geh>/Gabra1<tm1Geh> PMID:12466441
- Htr1d: Htr1d<tm1Lex>/Htr1d<tm1Lex>
- Ina: Ina<tm1Jpj>/Ina<tm1Jpj> PMID:10350642
- Rragb: Rragb<tm1.1Dmsa>/Rragb<tm1.1Dmsa> PMID:24768164; Rragb<tm1.1Dmsa>/Y PMID:24768164
- Pgm2: Pgm2<n>/Pgm2<n> PMID:6457600; Pgm2<m1H>/Pgm2<m1H>; Pgm2<m2H>/Pgm2<m2H>; 3 more
- Plbd1: Plbd1<tm1a(KOMP)Wtsi>/Plbd1<tm1a(KOMP)Wtsi> PMID:24652767
- Spata9: Spata9<tm1Osb>/Spata9<tm1Osb> PMID:27357688
- Myl1: Myl1<tm2(cre)Sjb>/Myl1<tm2(cre)Sjb> PMID:10686620
- Gpr17: Gpr17<tm1(KOMP)Vlcg>/Gpr17<tm1(KOMP)Vlcg> PMID:25624481
- Rtn4: Rtn4<tm3Matl>/Rtn4<tm3Matl> PMID:12718856; Rtn4<tm3.1Matl>/Rtn4<tm3.1Matl> PMID:12718856
- Psmd4: Psmd4<tm2Smta>/Psmd4<tm2Smta> PMID:17646385
- H1f0: H1f0<tm1Ais>/H1f0<tm1Ais> PMID:7604008
- Apc: Apc<tm2Rak>/Apc<tm2.1Rak> PMID:17002498; Apc<tm1Rsmi>/Apc<tm1Rsmi> PMID:19356224; Apc<tm1Tyj>/Apc<tm1Tyj>
- Brca2: Brca2<tm1Brd>/Brca2<+> PMID:9126738; Brca2<tm1Arge>/Brca2<tm2Arge> PMID:11494122; Brca2<tm1Brn>/Brca2<tm1Brn> PMID:11694875; 1 more
- Shisa4: Shisa4<tm1Sia>/Shisa4<tm1Sia> PMID:17481602
- Atf1: Atf1<tm1Gsc>/Atf1<tm1Gsc> PMID:11865068
- Cops5: Cops5<tm1Rpar>/Cops5<tm1Rpar> PMID:18268034
- Mannr: Mannr<tm1Vlcg>/Mannr<tm1Vlcg> PMID:24381249
- Slfn1: Slfn1<tm1Hed>/Slfn1<tm1Hed> PMID:9846487
- Mir124a-3: Mir124a-3<tm1.1Tfur>/Mir124a-3<tm1.1Tfur> PMID:35868558
- Map2k4 (mitogen-activated protein kinase kinase 4): Map2k4<tm1Ctr>/Map2k4<tm1Ctr> PMID:17875933
- Npy: Npy<tm1(cre)Zman>/Npy<tm1(cre)Zman> PMID:26402609
- Fkbp1a: Fkbp1a<tm1Grc>/?
- Cnih3: Cnih3<tm1.1Ran>/Cnih3<tm1.1Ran> PMID:23522044
- Bcl2l14: Bcl2l14<tm1.1Boui>/Bcl2l14<tm1.1Boui> PMID:23059823
- Pot1b: Pot1b<tm1Tdl>/Pot1b<tm1Tdl> PMID:16839877
- Gm5617: Gm5617<em2Osb>/Gm5617<em2Osb> PMID:27357688; Gm5617<em1Osb>/Gm5617<em1Osb> PMID:27357688
- Plxnb1: Plxnb1<tm1.1Ltam>/Plxnb1<tm1.1Ltam> PMID:17519029
- Six2: Six2<tm1(tTA,tetO-EGFP/cre)Amc>/Six2<+> PMID:18682239; Six2<tm2(cre/ERT2)Amc>/Six2<+> PMID:18682239; Six2<tm3(EGFP/cre/ERT2)Amc>/Six2<+> PMID:18682239
- Plekhm1: Plekhm1<Gt(OST201689)Lex>/Plekhm1<Gt(OST201689)Lex>
- Nfatc3: Nfatc3<tm1Grc>/Nfatc3<tm1Grc> PMID:17579027
- Snap25: Snap25<tm1.1Hze>/Snap25<+>; Snap25<tm2.1(cre)Hze>/Snap25<+>
- Slc25a40: Slc25a40<Gt(IST10006D1)Tigm>/Slc25a40<Gt(IST10006D1)Tigm> PMID:18799693
- Rfx3: Rfx3<tm2Wrth>/Rfx3<tm2Wrth> PMID:15121860; Rfx3<tm1Wrth>/Rfx3<tm1Wrth> PMID:15121860
- Ubash3a: Ubash3a<tm1Jni>/Ubash3a<tm1Jni> PMID:14738763
- Trpm2: Trpm2<tm1Lex>/Trpm2<tm1Lex>
- Zeb1: Zeb1<tm1.1Mpst>/Zeb1<tm1.1Mpst> PMID:28176446
- Gata6os: Gata6os<em1Shx>/Gata6os<em1Shx> PMID:29420831; Gata6os<em2Shx>/Gata6os<em2Shx> PMID:29420831
- Nodal: Nodal<tm6Rob>/Nodal<tm6Rob> PMID:15454269; Nodal<tm1.1Hmd>/Nodal<tm1.1Hmd> PMID:15736223; Nodal<tm3Rob>/Nodal<tm3Rob> PMID:12231623; 3 more
- Yipf1: Yipf1<tm1a(EUCOMM)Wtsi>/Yipf1<tm1a(EUCOMM)Wtsi> PMID:24652767
- Ppp5c: Ppp5c<tm1Lex>/Ppp5c<tm1Lex>; Ppp5c<tm1.2Rhon>/Ppp5c<tm1.2Rhon> PMID:21921034
- Epb41l3: Epb41l3<tm1Bhat>/Epb41l3<tm1Bhat> PMID:21632923
- Mir499: Mir499<tm1.1Eno>/Mir499<tm1.1Eno> PMID:19922871
- Lalba: Lalba<tm1.1(LALBA)Asty>/Lalba<tm1.1(LALBA)Asty> PMID:7708733
- Tpt1: Tpt1<tm1Yen>/Tpt1<tm1Yen> PMID:17475776
- Xrcc1: Xrcc1<tm1Pmc>/Xrcc1<tm1Pmc> PMID:19633665
- Abcg2: Abcg2<tm3.1(cre/ERT2)Bsor>/Abcg2<+> PMID:22134889
- Gnas: Gnas<tm1Jop>/Gnas<+> PMID:15273687
- Mir128-1 (microRNA 128-1): Mir128-1<tm1.2Ans>/Mir128-1<tm1.2Ans> PMID:24311694
- Pnpt1: Pnpt1<tm1Teit>/Pnpt1<tm1Teit> PMID:20691904
- Frem1: Frem1<tm2.1Ksek>/Frem1<tm2.1Ksek> PMID:22613833
- Apbb1ip: Apbb1ip<tm1(KOMP)Vlcg>/Apbb1ip<tm1(KOMP)Vlcg> PMID:25336629
- Ptgs2os2: Ptgs2os2<tm1Vlcg>/Ptgs2os2<tm1Vlcg> PMID:24381249
- Capza2: Capza2<tm1b(KOMP)Wtsi>/Capza2<tm1b(KOMP)Wtsi>
- Ifnb1: Ifnb1<tm1Lky>/Ifnb1<tm1Lky> PMID:19088190
- Mtdh: Mtdh<tm1.1Dsar>/Mtdh<tm1.1Dsar> PMID:25193383
- Cort: Cort<tm1(cre)Zjh>/Cort<tm1(cre)Zjh>
- Hey1: Hey1<tm1Gess>/Hey1<tm1Gess> PMID:15107403; Hey1<tm2Gess>/Hey1<tm2Gess> PMID:16199874
- Cdk5r2: Cdk5r2<tm1Lht>/Cdk5r2<tm1Lht> PMID:11517264
- Grik4: Grik4<tm1(cre)Ksak>/Grik4<+> PMID:19726645
- Atf2: Atf2<tm3Nicj>/Atf2<tm3Nicj> PMID:18227516
- Rev1: Rev1<tm2Ndew>/Rev1<tm2Ndew> PMID:15653636
- Arhgef11: Arhgef11<tm1Sgkd>/Arhgef11<tm1Sgkd> PMID:23467409
- Smox: Smox<tm1Lex>/Smox<tm1Lex>
- Tro: Tro<tm1Mfu>/Tro<tm1Mfu> PMID:11804944; Tro<tm1Mfu>/Y PMID:11804944
- Bmf (BCL2 modifying factor): Bmf<tm2.1Rjd>/Bmf<tm2.1Rjd> PMID:19841067
- Braf: Braf<tm1Mmcm>/Braf<+> PMID:17299132; Braf<tm2Urr>/Braf<tm2Urr> PMID:23505473; Braf<tm2.1Urr>/Braf<tm2.1Urr> PMID:23505473
- Mapk14: Mapk14<tm1.2Otsu>/Mapk14<tm1.2Otsu> PMID:15572667
- Prdm4: Prdm4<tm2.1Liz>/Prdm4<tm2.1Liz> PMID:23918801; Prdm4<tm1b(EUCOMM)Liz>/Prdm4<tm1b(EUCOMM)Liz> PMID:23918801
- Fgf1: Fgf1<tm1Bas>/Fgf1<tm1Bas> PMID:10688672
- Cdr2: Cdr2<tm1Rbd>/Cdr2<tm1Rbd>
- Prnp: Prnp<tm2Cwe>/Prnp<tm2Cwe> PMID:11179214; Prnp<tm1Canc>/Prnp<tm1Canc> PMID:16219759; Prnp<tm2Canc>/Prnp<tm2Canc> PMID:16219759; 1 more
- Wnt5a: Wnt5a<tm1.1Krvl>/Wnt5a<tm1.1Krvl> PMID:23454479
- Tsbp1 (testis expressed basic protein 1): Tsbp1<em1Osb>/Tsbp1<em1Osb> PMID:27357688
- Usp9x: Usp9x<Gt(W059E04)Wrst>/Y
- H2-T3: H2-T3<tm1Maoh>/H2-T3<tm1Maoh> PMID:20880997; H2-T3<tm2.1(CAG-EGFP)Maoh>/H2-T3<tm2.1(CAG-EGFP)Maoh> PMID:20880997
- Kifc2 (kinesin family member C2): Kifc2<tm1Gsn>/Kifc2<tm1Gsn> PMID:11259594
- Shisa5: Shisa5<tm1Sia>/Shisa5<tm1Sia> PMID:17481602
- Igk: Igk<tm1Mss>/Igk<+> PMID:19116268
- Mirc2: Mirc2<tm1.1Tyj>/Mirc2<tm1.1Tyj> PMID:18329372; Mirc2<tm1Tyj>/Mirc2<tm1Tyj> PMID:18329372; Mirc2<tm1.1Tyj>/Y PMID:18329372; 1 more
- Rxrg: Rxrg<tm1Ipc>/Rxrg<tm1Ipc> PMID:8799145
- Slc6a4: Slc6a4<tm1(cre)Xz>/Slc6a4<+> PMID:15763133; Slc6a4<tm1(SLC6A4)Kres>/Slc6a4<tm1(SLC6A4)Kres>; Slc6a4<tm2(SLC6A4)Kres>/Slc6a4<tm2(SLC6A4)Kres>
- Gja1 (gap junction protein, alpha 1): Gja1<tm1Dlg>/Gja1<tm1Dlg> PMID:11481448; Gja1<tm6(Gjb3)Kwi>/Gja1<tm6(Gjb3)Kwi> PMID:16449318; Gja1<tm1Clo>/Gja1<tm1Clo> PMID:22135478; 3 more
- Cep290: Cep290<tm1.1Rwjc>/Cep290<tm1.1Rwjc> PMID:24223178; Cep290<tm2.1Rwjc>/Cep290<tm2.1Rwjc> PMID:24223178
- Prkcg: Prkcg<tm1(cre)Zfc>/Prkcg<tm1(cre)Zfc> PMID:16106361
- Nr1d2: Nr1d2<tm1.2Rev>/Nr1d2<tm1.2Rev> PMID:22460952; Nr1d2<tm1Dgen>/Nr1d2<tm1Dgen>
- Cyp11a1: Cyp11a1<tm1(GFP/cre)Pzg>/Cyp11a1<+>
- Cd248: Cd248<tm1.1Isyu>/Cd248<tm1.1Isyu> PMID:21402174
- Bdnf (brain derived neurotrophic factor): Bdnf<tm3Jae>/Bdnf<tm3Jae> PMID:11579207; Bdnf<tm1Sieg>/Bdnf<tm1Sieg> PMID:12971897; Bdnf<tm1Jae>/Bdnf<tm2(Ntf5)Jae> PMID:10725924; 1 more
- Foxl2: Foxl2<tm1(GFP/cre/ERT2)Pzg>/Foxl2<+>
- Dab1: Dab1<tm4Cpr>/Dab1<tm4Cpr> PMID:15249135; Dab1<tm7Cpr>/Dab1<tm7Cpr> PMID:10959835; Dab1<tm1.1Mull>/Dab1<tm1.1Mull> PMID:21315259
- Rab9: Rab9<Gt(W255D06)Wrst>/Y
- Smpx: Smpx<tm1.1Rph>/Smpx<tm1.1Rph> PMID:11381084
- Nat3: Nat3<tm1Dmg>/Nat3<tm1Dmg> PMID:17403913
- Nck2: Nck2<tm2Paw>/Nck2<tm2Paw> PMID:12808099; Nck2<tm1Paw>/Nck2<tm1Paw> PMID:12808099
- Atf7: Atf7<tm1Nicj>/Atf7<tm1Nicj> PMID:17699753
- Itgb2: Itgb2<tm1.1Mskim>/Itgb2<tm1.1Mskim> PMID:22711877
- Stk4: Stk4<tm1.1Yy>/Stk4<tm1.1Yy> PMID:20080598; Stk4<m1Mhda>/Stk4<+>
- Syp: Syp<tm1Sud>/Syp<tm1Sud> PMID:8643476; Syp<tm1Leu>/Syp<tm1Leu> PMID:8581936
- Rps6kb2: Rps6kb2<tm1Gtho>/Rps6kb2<tm1Gtho> PMID:15060135
- Lncenc1: Lncenc1<tm1Vlcg>/Lncenc1<tm1Vlcg> PMID:24381249
- Gsdmd: Gsdmd<tm1.1Tshir>/Gsdmd<tm1.1Tshir> PMID:18693275
- Scml1: Scml1<tm1.2Atot>/Scml1<tm1.2Atot> PMID:27165042
- Nab1: Nab1<tm1Jmi>/Nab1<tm1Jmi> PMID:16136673
- Flt4: Flt4<tm2.1Ali>/Flt4<tm2.1Ali> PMID:18519586
- Ldah: Ldah<tm1(KOMP)Vlcg>/Ldah<tm1(KOMP)Vlcg> PMID:27836991
- Smurf2: Smurf2<tm1Wran>/Smurf2<tm1Wran> PMID:19379695
- Grm3: Grm3<tm1Dgen>/Grm3<tm1Dgen>
- Abcd1: Abcd1<tm1a(EUCOMM)Wtsi>/Y PMID:24652767
- Gata6: Gata6<tm2.1Sad>/Gata6<tm2.1Sad> PMID:16611361
- Sall2: Sall2<tm1Ryn>/Sall2<tm1Ryn> PMID:12482961
- Gab3: Gab3<tm1Lrr>/Y PMID:12640125; Gab3<tm1Lrr>/Gab3<tm1Lrr> PMID:12640125
- Scarf1 (scavenger receptor class F, member 1): Scarf1<tm1Ishi>/Scarf1<tm1Ishi> PMID:15145948
- Atp8a1: Atp8a1<tm1Dgen>/Atp8a1<tm1Dgen>
- Jun: Jun<tm3.1Wag>/Jun<tm3.1Wag> PMID:10080190
- Sox5: Sox5<tm2Vlf>/Sox5<tm2Vlf> PMID:18543318; Sox5<tm1.1Tlu>/Sox5<tm1.1Tlu> PMID:21732189
- Cst7: Cst7<tm1Ayr>/Cst7<tm1Ayr>
- Wdr44: Wdr44<Gt(RRE018)Byg>/Y
- Slc22a21: Slc22a21<tm1a(KOMP)Wtsi>/Slc22a21<tm1a(KOMP)Wtsi> PMID:24652767
- Hes1: Hes1<tm1(cre/ERT2)Lcm>/Hes1<+> PMID:21205788
- Tuba8: Tuba8<tm1.2Ctpd>/Tuba8<tm1.2Ctpd> PMID:28388629
- Csgalnact2: Csgalnact2<tm1.2Staka>/Csgalnact2<tm1.2Staka> PMID:29287114
- Fgf4: Fgf4<tm1Mrc>/Fgf4<tm1Mrc> PMID:10662638
- Faah: Faah<tm1Lex>/Faah<tm1Lex>
- Cd52 (CD52 antigen): Cd52<tm1Osb>/Cd52<tm1Osb> PMID:18782223
- Nct1: Nct1/Nct2<tm1Nbh>/Nct1/Nct2<tm1Nbh> PMID:18401007
- Tmod4: Tmod4<tm1(KOMP)Wtsi>/Tmod4<tm1(KOMP)Wtsi> PMID:26586224
- Pak1: Pak1<tm1.1Xwg>/Pak1<tm1.1Xwg> PMID:22082674
- C1qtnf4: C1qtnf4<em1Osb>/C1qtnf4<em1Osb> PMID:27357688
- Spag17: Spag17<tm1c(KOMP)Wtsi>/Spag17<+> PMID:23418344; Spag17<tm1d(KOMP)Wtsi>/Spag17<+> PMID:23418344
- Sox17: Sox17<tm2.1(icre)Heli>/Sox17<tm2.1(icre)Heli> PMID:19548312; Sox17<tm3.1Heli>/Sox17<tm3.1Heli> PMID:22121118; Sox17<tm1.1Nat>/Sox17<tm1.1Nat>
- Pdgfra: Pdgfra<tm3Sor>/Pdgfra<tm3Sor> PMID:11239463
- Pola1: Pola1<Gt(CSG241)Byg>/Y
- Arhgap6: Arhgap6<tm1Hzo>/Arhgap6<tm1Hzo> PMID:10699171; Arhgap6/Hccs/Mid1<tm1Hzo>/Arhgap6/Hccs/Mid1<tm1Hzo> PMID:12444108; Arhgap6/Hccs/Mid1<tm1Hzo>/Y PMID:12444108
- Fn1: Fn1<tm1Bwg>/Fn1<tm1Bwg> PMID:14976060; Fn1<tm1Ref>/Fn1<tm1Ref> PMID:11231631; Fn1<tm2Bwg>/Fn1<tm2Bwg> PMID:14976060
- Klrg1: Klrg1<tm1Hpi>/Klrg1<tm1Hpi> PMID:20201037
- Lrp6: Lrp6<tm1.1Vari>/Lrp6<tm1.1Vari> PMID:21924256
- Prdm1: Prdm1<tm2.1Liz>/Prdm1<tm2.1Liz> PMID:19737919; Prdm1<tm1.1Clme>/Prdm1<tm2.1Liz> PMID:19737919; Prdm1<tm4.1Liz>/Prdm1<tm4.1Liz> PMID:22733990
- Elane: Elane<tm1Link>/Elane<tm1Link> PMID:12384420
- Eif2a: Eif2a<Gt(IST13504C3)Tigm>/Eif2a<Gt(IST13504C3)Tigm> PMID:27686860
- Thoc6: Thoc6<em1Schaf>/Thoc6<+> PMID:38388531
- Tfe3 (transcription factor E3): Tfe3<tm1Est>/Tfe3<tm1Est> PMID:11930005
- Ppp2r1a: Ppp2r1a<tm3.1Wltr>/Ppp2r1a<tm3.1Wltr> PMID:21791616; Ppp2r1a<tm2.1Wltr>/Ppp2r1a<tm2.1Wltr> PMID:21791616
- Rgs2 (regulator of G-protein signaling 2): Rgs2<tm1Dgen>/Rgs2<tm1Dgen>
- Itgb1bp1: Itgb1bp1<Gt(SA-IRES-betaGeo)10Pgr>/Itgb1bp1<Gt(SA-IRES-betaGeo)10Pgr> PMID:9626504
- Cacng7: Cacng7<tm1.1Mwa>/Cacng7<tm1.1Mwa> PMID:20529126
- Adam33: Adam33<tm1.1Chch>/Adam33<tm1.1Chch> PMID:16943435
- Spic: Spic<tm2Kmm>/Spic<tm2Kmm> PMID:24630724
- Fzd6: Fzd6<tm1Dgen>/Fzd6<tm1Dgen>
- Ods: Ods<tm1Ceb>/Ods<tm1Ceb> PMID:15115764
- Plekha2: Plekha2<tm1.1Arte>/Plekha2<tm1.1Arte> PMID:21204784
- Vip: Vip<tm1(cre)Zjh>/Vip<tm1(cre)Zjh>; Vip<tm2.1(flpo)Zjh>/Vip<tm2.1(flpo)Zjh>
- Il17rd: Il17rd<tm1Sla>/Il17rd<tm1Sla> PMID:15729686
- Rdh9: Rdh9<tm1Jln>/Rdh9<tm1Jln> PMID:17270348
- Neil3: Neil3<tm1Yun>/Neil3<tm1Yun> PMID:16428305
- Msn: Msn<tm1Sts>/Msn<tm1Sts> PMID:9890997; Msn<tm1Sts>/Y PMID:9890997
- Cyp2d: Cyp2d<tm1(CYP2D6*)Arte>/Cyp2d<tm1(CYP2D6*)Arte> PMID:21989258; Cyp2d<tm1.1(CYP2D6*)Arte>/Cyp2d<tm1.1(CYP2D6*)Arte> PMID:21989258; Cyp2d<tm1.2Arte>/Cyp2d<tm1.2Arte> PMID:21989258; 2 more
- Vrk1: Vrk1<Gt(XH078)Byg>/Vrk1<Gt(XH078)Byg> PMID:19696012
- Pabpc2: Pabpc2<tm1Tba>/Pabpc2<tm1Tba> PMID:26971890
- Bdkrb2: Bdkrb2<tm1Jfh>/Bdkrb2<tm1Jfh> PMID:7775424
- Il1rl1: Il1rl1<tm1Aki>/Il1rl1<tm1Aki> PMID:10562328
- Erbb3: Erbb3<tm1.1Squ>/Erbb3<tm1.1Squ> PMID:16991114; Erbb3<tm1.1Dwt>/Erbb3<tm2.1Dwt> PMID:19690388
- Gphb5: Gphb5<tm1Lmac>/Gphb5<tm1Lmac> PMID:15699348; Gphb5<tm1Lex>/Gphb5<tm1Lex> PMID:16210345
- Spmip5: Spmip5<em1Osb>/Spmip5<em1Osb> PMID:27357688
- Eif4g1: Eif4g1<tm1.1Mjff>/Eif4g1<tm1.1Mjff>
- Cd2: Cd2<tm1Litt>/Cd2<tm1Litt> PMID:1358605
- Enpp2: Enpp2<tm1Whm>/Enpp2<tm1Whm> PMID:16782887; Enpp2<tm1Vart>/Enpp2<tm1Vart>
- Ghrl: Ghrl<tm1Rgs>/Ghrl<tm1Rgs> PMID:14585959
- Egln3: Egln3<tm1Jomy>/Egln3<tm1Jomy> PMID:22955912
- Rassf1 (Ras association (RalGDS/AF-6) domain family member 1): Rassf1<tm1.1Brd>/Rassf1<tm1.1Brd> PMID:16135822
- Lin28a: Lin28a<tm1.2Gqda>/Lin28a<tm1.2Gqda>
- Flt1: Flt1<tm2Msh>/Flt1<tm2Msh> PMID:15601855; Flt1<tm1.1Vlcg>/Flt1<tm1.1Vlcg> PMID:23918385
- Myh7: Myh7<em1Dsr>/Myh7<+> PMID:31147515
- Med23: Med23<tm1.1Pkb>/Med23<tm1.1Pkb>
- Firre: Firre<em1.1Rinn>/Firre<em1.1Rinn> PMID:31738164
- Cldn6: Cldn6<tm1(cre)Dkwu>/Cldn6<tm1(cre)Dkwu>
- H2-Ab1: H2-Ab1<b-tm1Hpl>/H2-Ab1<+> PMID:12198548
- Nct2: Nct1/Nct2<tm1Nbh>/Nct1/Nct2<tm1Nbh> PMID:18401007
- En1: En1<tm1Alj>/En1<tm3(En2)Alj> PMID:7624797
- Pthlh: Pthlh<tm1a(KOMP)Wtsi>/Pthlh<tm1a(KOMP)Wtsi>
- Or2b4: Or2b4<tm1Mom>/Or2b4<+> PMID:19923288
- Ccr8: Ccr8<tm1Vnk>/Ccr8<tm1Vnk> PMID:12496446; Ccr8<tm1Gma>/Ccr8<tm1Gma> PMID:12574386
- Zbtb46: Zbtb46<tm2Mnz>/Zbtb46<tm2Mnz> PMID:22851594
- Sez6: Sez6<tm1Hta>/Sez6<tm1Hta> PMID:16814779
- Anapc2: Anapc2<tm1Hez>/Anapc2<tm1Hez>
- Ube2u: Ube2u<em1Osb>/Ube2u<em1Osb> PMID:27357688
- Zfp704: Zfp704<tm1Glh>/Zfp704<tm1Glh> PMID:17693064
- Trim71 (tripartite motif-containing 71): Trim71<Gt(H004C06)Wrst>/Trim71<+> PMID:25883935
- Caly: Caly<tm1Cber>/Caly<tm1Cber> PMID:16595675
- Huwe1: Huwe1<tm1Wgu>/Huwe1<tm1Wgu> PMID:22187431; Huwe1<tm1Wgu>/Y PMID:22187431
- Hdx: Hdx<Gt(CD0231)Wtsi>/Y
- Thbd: Thbd<tm1Rdr>/Thbd<+> PMID:7846065
- Bmpr2: Bmpr2<tm1Enl>/Bmpr2<tm1Enl> PMID:15736264; Bmpr2<tm1.1Enl>/Bmpr2<tm1.1Enl> PMID:15736264
- Ehd1: Ehd1<tm1.1Haba>/Ehd1<tm1.1Haba> PMID:20359371
- Nfkbia: Nfkbia<tm1(Nfkbib)Brv>/Nfkbia<tm1(Nfkbib)Brv> PMID:9743524
- Scnn1a: Scnn1a<tm1.1Hum>/Scnn1a<tm1.1Hum> PMID:11857811; Scnn1a<tm1Hum>/Scnn1a<tm1Hum> PMID:11857811
- Defb41: Defb41<tm1(icre)Psip>/Defb41<+> PMID:22701646
- Ascl3: Ascl3<tm1(EGFP/cre)Ovi>/Ascl3<+> PMID:18572159; Ascl3<tm1.1(EGFP/cre)Ovi>/Ascl3<+>
- Slf1: Slf1<tm1Brd>/Slf1<tm1Brd> PMID:15632077
- Ly6a: Ly6a<tm1Grau>/Ly6a<+> PMID:12591281; Ly6a<tm1Grau>/Ly6a<tm1Grau> PMID:12591281
- Cldn4: Cldn4<tm1.1Zboro>/Cldn4<tm1.1Zboro> PMID:25106430
- Adamts2: Adamts2<tm1Dgen>/Adamts2<tm1Dgen>
- Acsf2 (acyl-CoA synthetase family member 2): Acsf2<Gt(OST182478)Lex>/Acsf2<Gt(OST182478)Lex>
- Hoxb1 (homeobox B1): Hoxb1<tm6(cre)Mrc>/Hoxb1<tm6(cre)Mrc> PMID:12815623; Hoxb1<tm7Mrc>/Hoxb1<tm7Mrc> PMID:15198977; Hoxb1<tm5Mrc>/Hoxb1<tm8(Hoxa1)Mrc> PMID:16890163
- Nlgn1: Nlgn1<tm1Sud>/Nlgn1<tm1Sud>
- Cyp1a2: Cyp1a2<tm2024.1(CYP1A2)Arte>/Cyp1a2<tm2024.1(CYP1A2)Arte> PMID:31147315
- Nfe2l2 (nuclear factor, erythroid derived 2, like 2): Nfe2l2<tm1Sud>/Nfe2l2<tm1Sud>
- Ebf2: Ebf2<tm2(Zfp423)Reed>/Ebf2<tm2(Zfp423)Reed> PMID:17521568
- Rtn4rl2: Rtn4rl2<tm1Lex>/Rtn4rl2<tm1Lex>; Rtn4rl2<tm1Yanr>/Rtn4rl2<tm1Yanr> PMID:21670066
- Srms: Srms<tm1Sia>/Srms<tm1Sia> PMID:7935409
- Npdc1: Npdc1<tm1Ce>/Npdc1<tm1Ce> PMID:15563841
- Sirt5: Sirt5<tm1Fwa>/Sirt5<tm1Fwa> PMID:17923681
- Tie1: Tie1<tm1.1Vlcg>/Tie1<tm1.1Vlcg> PMID:23918385
- H1f6: H1f6<tm1Ais>/H1f6<tm1Ais> PMID:10688658; H1f6<tm1Drab>/H1f6<tm1Drab> PMID:10933220; H1f6<tm1.1(mm)Ddra>/H1f6<+> PMID:19884347
- Klhl24: Klhl24<em1Xtan>/Klhl24<em1Xtan> PMID:27798626
- Serinc3: Serinc3<tm1b(KOMP)Wtsi>/Serinc3<tm1b(KOMP)Wtsi> PMID:32665269
- Dck: Dck<tm1.2Radu>/Dck<tm1.2Radu>
- Krt19: Krt19<tm2Mmt>/Krt19<tm2Mmt> PMID:11062258; Krt19<tm1(cre/ERT)Ggu>/Krt19<tm1(cre/ERT)Ggu> PMID:18543299
- Dbx1: Dbx1<tm2Jcor>/Dbx1<tm2Jcor> PMID:25864637
- Crk: Crk<Gt(pU-Hachi)8104Imeg>/Crk<Gt(pU-Hachi)8104Imeg> PMID:10600543
- Numb: Numb<tm1Ynj>/Numb<tm1Ynj> PMID:10841580
- Lancl3: Lancl3<em1Vdd>/Lancl3<em1Vdd> PMID:28106097

Phenotype: no abnormal phenotype detected
normal viability, fertility, appearance and behavior; reported phenotype is indistinguishable from controls
Identifier: MP:0002169
Synonyms: no phenotype: no defect detected; wild type; wild-type
Parent terms: is a normal phenotype
